Organism: Rattus norvegicus
Source: Gene Ontology annotations
Aspect: molecular function
Evidence codes: IBA biological aspect of ancestor; IDA direct assay; IEA electronic annotation; IMP mutant phenotype; ISO sequence orthology; ISS sequence or structural similarity

Genes annotated directly (2):
- G6pd: enables, IDA PMID:11735100; IMP PMID:16325866; IDA PMID:17447164; IDA PMID:18062843; 8 more
- H6pd: enables, IDA PMID:6813321; IEA; ISO

GO term: glucose-6-phosphate dehydrogenase activity
Catalysis of the reaction: D-glucose 6-phosphate + NADP+ = D-glucono-1,5-lactone 6-phosphate + NADPH + H+.
Identifier: GO:0004345
Synonyms: 6-phosphoglucose dehydrogenase activity; D-glucose 6-phosphate dehydrogenase activity; G6PDH; glucose 6-phosphate dehydrogenase (NADP) activity; glucose-6-phosphate 1-dehydrogenase activity; NADP-dependent glucose 6-phosphate dehydrogenase activity
Parent terms: is a oxidoreductase activity, acting on the CH-OH group of donors, NAD or NADP as acceptor
